microRNA set: GO0008373 sialyltransferase activity
Species: Homo sapiens
Database: miEAA, miRWalk GO mature

microRNAs (7):
hsa-miR-122-5p hsa-miR-148b-3p hsa-miR-186-5p hsa-miR-18a-3p hsa-miR-21-5p hsa-miR-335-5p hsa-miR-7-5p
